microRNA set: RP11-1029F8.1
Species: Homo sapiens
Database: miEAA, NPInter mature

microRNAs (8):
hsa-miR-106a-3p, hsa-miR-106b-3p, hsa-miR-134-5p, hsa-miR-20b-3p, hsa-miR-3118, hsa-miR-519d-3p, hsa-miR-526b-3p, hsa-miR-93-3p
